Organism: Gallus gallus
Source: miEAA, miRTarBase mature

microRNAs (1):
- gga-miR-103-3p

microRNA set: TFDP1
